Signature: Prostate_Furusato10_52genes_HighGradeTAStromalCells
Species: Homo sapiens
Database: GeneSigDB
Description: Figure 1A. cDNA microarray expression of osteogenic genes in epithelial and stromal cells: POSTN vs high grade TA stromal cells
Tissue: Prostate
Study organism: Human
Platform: affy_U133Plus2
Source paper: PMID 20035976, Figure1A1

Genes (25):
- ALPL (alkaline phosphatase, biomineralization associated)
- BGLAP (bone gamma-carboxyglutamate protein)
- BMP1 (bone morphogenetic protein 1)
- BMP10 (bone morphogenetic protein 10)
- BMP15 (bone morphogenetic protein 15)
- BMP2 (bone morphogenetic protein 2)
- BMP3 (bone morphogenetic protein 3)
- BMP4 (bone morphogenetic protein 4)
- BMP5 (bone morphogenetic protein 5)
- BMP6 (bone morphogenetic protein 6)
- BMP7 (bone morphogenetic protein 7)
- BMP8A (bone morphogenetic protein 8a)
- BMP8B (bone morphogenetic protein 8b)
- BMPR1A (bone morphogenetic protein receptor type 1A)
- BMPR1B (bone morphogenetic protein receptor type 1B)
- BMPR2 (bone morphogenetic protein receptor type 2)
- BST1 (bone marrow stromal cell antigen 1)
- BST2 (bone marrow stromal cell antigen 2)
- IBSP (integrin binding sialoprotein)
- MEPE (matrix extracellular phosphoglycoprotein)
- OTP (orthopedia homeobox)
- POSTN (periostin)
- PRG2 (proteoglycan 2, pro eosinophil major basic protein)
- SPP1 (secreted phosphoprotein 1)
- UBL7 (ubiquitin like 7)
